# PMC7117665-ppat.1008407.s008.xlsx-Down-regulated Vs DeltaNS1-GENE NAME

Organism: Homo sapiens
Source: Enrichr library Rummagene signatures
Set type: gene sets mined from supplementary tables of open-access papers
Resource: https://rummagene.com/

Labelled down (40):
PIGM, RHOBTB3, DNAJC30, DENND5B, STK38, LRRC23, NIPSNAP1, HDDC3, FAM81A, WBP1, ANTXR1, TBXAS1, SLC4A5, TM4SF4, WASHC3, CFAP300, HGD, CCDC125, SLC16A4, CPT1C, FLOT1, SPA17, GTF2IRD2, TM4SF20, CLEC11A,
RAB3B, DUSP28, RBKS, TRNP1, ATP6V1E2, NT5E, TLCD1, NUDT7, BCAS1, ANXA13, LHPP, GTF2IRD2B, PARM1, ACY1, PIGP

Study: PMC7117665
